GO term: glycerol transmembrane transporter activity
Species: Danio rerio
Database: Gene Ontology annotations
Description: Enables the transfer of glycerol from one side of a membrane to the other. Glycerol is 1,2,3-propanetriol, a sweet, hygroscopic, viscous liquid, widely distributed in nature as a constituent of many lipids.
Identifier: GO:0015168
Parent terms: is a carbohydrate transmembrane transporter activity; is a polyol transmembrane transporter activity
Child terms with annotated genes: glycerol channel activity (1)
Aspect: molecular function
Evidence codes: IDA direct assay

Genes annotated directly (2):
- aqp7 (aquaporin 7): enables, IDA PMID:20149227
- aqp10b (aquaporin 10b): enables, IDA PMID:20149227
